# Motor Cortex-cross-species cluster-Layer 6 Glutamatergic Neuron, Intratelencephalon-Projecting 1

Organism: Homo sapiens
Source: Enrichr library Azimuth 2023
Set type: marker genes of a cell type
Resource: https://azimuth.hubmapconsortium.org/

Genes (9):
- ANKRD30B (ankyrin repeat domain 30B)
- CCN4 (cellular communication network factor 4)
- CDH13 (cadherin 13)
- FRMD6 (FERM domain containing 6)
- MEIS2 (Meis homeobox 2)
- RASGRF2 (Ras protein specific guanine nucleotide releasing factor 2)
- SEC24D (SEC24 homolog D, COPII component)
- TENM3 (teneurin transmembrane protein 3)
- TTC6 (tetratricopeptide repeat domain 6)
